Relations of Homo sapiens SPP1 in curated interaction databases, through Pathway Commons

SPP1 interacts with ABCF3 (IntAct/HPRD) [PMID 16169070]; ACP5 (HPRD) [PMID 8195113]; AFF4 (BioGRID) [PMID 22779921]; AGRN (BioGRID) [PMID 29872149]; AMOTL2 (BioGRID) [PMID 22779921]; APOA1 (BioGRID) [PMID 21988832]; ATP2A2 (BioGRID) [PMID 22779921]; ATP5PB (BioGRID) [PMID 22779921]; BAG6 (IntAct/BioGRID) [PMID 21988832, 22779921, 32814053]; BRD3 (BioGRID) [PMID 22779921]; C1RL (BioGRID) [PMID 22779921]; C2orf50 (BioGRID) [PMID 22779921]; CACNG4 (BioGRID) [PMID 22779921]; CALM1 (BioGRID) [PMID 22779921]; CALM2 (BioGRID) [PMID 22779921]; CALM3 (BioGRID) [PMID 22779921]; CASP3 (IntAct/DIP) [PMID 19706414]; CASP8 (IntAct/DIP) [PMID 19706414]; CC2D1B (BioGRID) [PMID 22779921]; CCL27 (HPRD) [PMID 16189514]; CCR8 (IntAct/BioGRID) [PMID 28298427]; CD44 (IntAct/HPRD) [PMID 10657301, 20146103, 20549562]; CEP162 (BioGRID) [PMID 22779921]; CHD1 (BioGRID) [PMID 22779921]; CISD2 (BioGRID) [PMID 22779921].
SPP1 interacts with CMTM3 (BioGRID) [PMID 22779921]; COMMD1 (BioGRID) [PMID 22779921]; COPS5 (BioGRID) [PMID 22779921]; CSNK2A1 (HPRD) [PMID 8663267]; CSNK2A2 (HPRD) [PMID 8663267]; CTNNBL1 (IntAct/BioGRID) [PMID 16189514]; CYB5R3 (BioGRID) [PMID 22779921]; DCX (BioGRID) [PMID 22779921]; DNAJB1 (BioGRID) [PMID 22779921]; DNTTIP2 (BioGRID) [PMID 22779921]; DRD2 (IntAct/BioGRID) [PMID 28298427]; DSEL (BioGRID) [PMID 22779921]; EEF1A1 (BioGRID) [PMID 22779921]; EIF3K (BioGRID) [PMID 22779921]; EMG1 (HPRD) [PMID 16189514]; EPAS1 (BioGRID) [PMID 22779921]; ERBB2 (IntAct/BioGRID) [PMID 31980649]; EZH2 (BioGRID) [PMID 27634302]; F2 (IntAct/BioGRID/HPRD) [PMID 11375993, 25241761]; FAM20C (IntAct) [PMID 22582013, 26091039]; FN1 (HPRD) [PMID 12527107]; FTH1 (BioGRID) [PMID 22779921]; GET3 (IntAct/BioGRID) [PMID 32296183]; GRIPAP1 (BioGRID) [PMID 22779921]; HBA1 (BioGRID) [PMID 22779921].
SPP1 interacts with HBA2 (BioGRID) [PMID 22779921]; HMGN1 (BioGRID) [PMID 22779921]; IGFBP5 (BioGRID/HPRD) [PMID 10698186]; ITGA5 (HPRD) [PMID 7532190, 7592829]; ITGA9 (HPRD) [PMID 10593924]; ITGAV (BioGRID/HPRD) [PMID 7592829, 10835423, 16005200]; ITGB1 (BioGRID/HPRD) [PMID 7592829, 10593924]; ITGB3 (HPRD) [PMID 7532190]; ITGB5 (BioGRID/HPRD) [PMID 7592829, 16005200]; ITGB6 (HPRD) [PMID 16005200]; KCNIP1 (BioGRID) [PMID 22779921]; LGALS1 (HPRD) [PMID 12527107]; LRRC4 (BioGRID) [PMID 22779921]; MAP1A (BioGRID) [PMID 22779921]; MAP1B (BioGRID) [PMID 22779921]; MARCKS (BioGRID) [PMID 22779921]; MEOX2 (IntAct/BioGRID) [PMID 25416956]; MMP3 (HPRD) [PMID 11375993]; MMP7 (HPRD) [PMID 11375993]; MPPED1 (BioGRID) [PMID 22779921]; MRPL23 (BioGRID) [PMID 22779921]; NACA (BioGRID) [PMID 22779921]; NCKAP1 (BioGRID) [PMID 22779921]; NCS1 (IntAct/BioGRID) [PMID 32296183]; NCSTN (BioGRID) [PMID 22779921].
SPP1 interacts with PARP1 (BioGRID) [PMID 24140708]; PDLIM7 (IntAct/BioGRID) [PMID 16189514]; PEMT (BioGRID) [PMID 22779921]; PEPD (IntAct/BioGRID) [PMID 21988832]; PIK3R1 (IntAct) [PMID 31031754]; PLD3 (BioGRID) [PMID 22779921]; PRKACB (BioGRID) [PMID 22779921]; PRKCA (HPRD) [PMID 8663267]; PRKG1 (HPRD) [PMID 8663267]; PTGER4 (IntAct/BioGRID) [PMID 28298427]; RANBP9 (BioGRID) [PMID 22779921]; RAPGEF2 (BioGRID) [PMID 22779921]; RBBP6 (BioGRID) [PMID 22779921]; RIMS4 (BioGRID) [PMID 22779921]; RPL13 (BioGRID) [PMID 22779921]; RPL15 (BioGRID) [PMID 22779921]; RPL5 (BioGRID) [PMID 22779921]; RPS13 (BioGRID) [PMID 22779921]; RSC1A1 (BioGRID) [PMID 27555600]; SEC24C (BioGRID) [PMID 22779921]; SGTA (IntAct/BioGRID/HPRD) [PMID 16189514, 21988832, 22779921, 25416956, 25910212]; SGTB (IntAct/BioGRID) [PMID 32296183]; SKP2 (BioGRID) [PMID 34237211]; SLC22A1 (BioGRID) [PMID 31318583]; SLC39A6 (BioGRID) [PMID 22779921].
SPP1 interacts with SNAPIN (BioGRID) [PMID 22779921]; SSB (BioGRID) [PMID 22779921]; STAU1 (BioGRID) [PMID 22779921]; STK39 (BioGRID) [PMID 22779921]; SUZ12 (BioGRID) [PMID 27634302]; TBC1D8 (BioGRID) [PMID 22779921]; THBS1 (HPRD) [PMID 12527107]; TMEM168 (BioGRID) [PMID 22779921]; TMEM30A (BioGRID) [PMID 22779921]; TPT1 (BioGRID) [PMID 22779921]; TRAF3 (BioGRID) [PMID 27026194]; TTC1 (BioGRID) [PMID 22779921]; TUBB (BioGRID) [PMID 22779921]; UBQLN4 (IntAct/BioGRID/HPRD) [PMID 11162551, 16713569]; USP42 (BioGRID) [PMID 22779921]; USP8 (BioGRID) [PMID 22779921]; VTN (HPRD) [PMID 12527107]; ZNF638 (BioGRID) [PMID 22779921]; ZNF804A (BioGRID) [PMID 22779921].
SPP1 is in a complex with ITGA5 (CORUM) [PMID 16005200]; ITGA9 (CORUM) [PMID 16005200]; ITGAV (CORUM) [PMID 7532190, 9256478, 16005200]; ITGB1 (CORUM) [PMID 7532190, 16005200]; ITGB3 (CORUM) [PMID 7532190, 9256478]; ITGB5 (CORUM) [PMID 16005200]; ITGB6 (CORUM) [PMID 16005200].